abnormally decreased number of somite
Xenopus laevis, Xenbase phenotype annotations

The presence of a reduced number of somite.

Identifier: XPO:0103893
Synonyms: Reduced number of somite

Genes whose perturbation gives this phenotype (4):
- tbx6.L (T-box 6 L homeolog): mRNA injection PMID:16343478
- tbx6.S (T-box 6 S homeolog): mRNA injection PMID:16343478
- tcf15.L (transcription factor 15 L homeolog): morpholino injection PMID:26010523
- tcf15.S (transcription factor 15 S homeolog): morpholino injection PMID:26010523
